Organism: Mus musculus
Source: Rat Genome Database disease ontology annotations
Evidence codes: EXP inferred from experiment; ISO sequence orthology

Genes annotated directly (53):
- Alpl (alkaline phosphatase, liver/bone/kidney): ISO from CTD PMID:21193197
- Fgf23 (fibroblast growth factor 23): ISO from CTD PMID:17710231
- Mmp2 (matrix metallopeptidase 2): ISO from CTD PMID:15545515
- Xpr1 (xenotropic and polytropic retrovirus receptor 1): ISO from CTD PMID:25938945
- Gpx1 (glutathione peroxidase 1): susceptibility, ISO PMID:17825092
- Pdgfrb (platelet derived growth factor receptor, beta polypeptide): ISO from CTD PMID:25938945
- Dmd (dystrophin, muscular dystrophy): ISO from CTD PMID:18340010
- Snai2 (snail family zinc finger 2): ISO from CTD PMID:29358327
- Erbb2 (erb-b2 receptor tyrosine kinase 2): ISO PMID:18256879
- Slc12a1 (solute carrier family 12, member 1): ISO from ClinVar PMID:19096086
- Pycard (PYD and CARD domain containing): ISO from CTD PMID:21335463
- Pomc (pro-opiomelanocortin-alpha): ISO from CTD PMID:6143199
- Jak2 (Janus kinase 2): ISO from CTD PMID:21335463
- Ahsg (alpha-2-HS-glycoprotein): ISO from CTD PMID:16177000
- Bglap (bone gamma carboxyglutamate protein): ISO PMID:18422975; ISO PMID:20197689; ISO from CTD PMID:21335463
- Trp53 (transformation related protein 53): ISO from CTD PMID:29358327
- Notch1 (notch 1): ISO from CTD PMID:22110751
- Ctc1 (CTS telomere maintenance complex component 1): ISO from CTD PMID:22267198
- Ptpn6 (protein tyrosine phosphatase, non-receptor type 6): ISO from CTD PMID:21335463
- Itgb2 (integrin beta 2): ISO from CTD PMID:21335463
- Lcn2 (lipocalin 2): ISO from CTD PMID:21335463
- Fcgr1 (Fc receptor, IgG, high affinity I): ISO from CTD PMID:21335463
- Col18a1 (collagen, type XVIII, alpha 1): ISO from CTD PMID:21335463
- Timp2 (tissue inhibitor of metalloproteinase 2): ISO from CTD PMID:24142982
- Bmp4 (bone morphogenetic protein 4): ISO PMID:18422975
- Ctnnb1 (catenin beta 1): ISO PMID:18422975
- Col1a1 (collagen, type I, alpha 1): ISO from CTD PMID:21335463
- Galnt3 (polypeptide N-acetylgalactosaminyltransferase 3): ISO from CTD PMID:17710231
- Spn (sialophorin): ISO from CTD PMID:21335463
- Ly86 (lymphocyte antigen 86): ISO from CTD PMID:21335463
- Itgb1 (integrin beta 1 (fibronectin receptor beta)): ISO from CTD PMID:18340010
- Mmp9 (matrix metallopeptidase 9): ISO from CTD PMID:15545515
- Il18 (interleukin 18): ISO from CTD PMID:21335463
- C6 (complement component 6): ISO from CTD PMID:21335463
- Lsp1 (lymphocyte specific 1): ISO from CTD PMID:21335463
- Spp1 (secreted phosphoprotein 1): ISO PMID:18390899; ISO PMID:18422975; ISO from CTD PMID:21193197
- Slc22a6 (solute carrier family 22 (organic anion transporter), member 6): ISO from CTD PMID:12803500
- Timp1 (tissue inhibitor of metalloproteinase 1): ISO from CTD PMID:21335463
- Epo (erythropoietin): ISO from CTD PMID:12148126
- Mgp (matrix Gla protein): ISO PMID:15045141
- Ccl6 (C-C motif chemokine ligand 6): EXP from CTD PMID:21335463
- Casp3 (caspase 3): ISO from CTD PMID:21335463
- Ccl2 (C-C motif chemokine ligand 2): ISO from CTD PMID:21193197
- Slc20a2 (solute carrier family 20, member 2): ISO from CTD PMID:25938945
- Pdgfb (platelet derived growth factor subunit B): ISO from CTD PMID:25938945
- Tnf (tumor necrosis factor): ISO from CTD PMID:30963258
- Nr1i2 (nuclear receptor subfamily 1, group I, member 2): ISO from CTD PMID:30963258
- Tgfb1 (transforming growth factor, beta 1): ISO from CTD PMID:24142982
- Sparc (secreted acidic cysteine rich glycoprotein): ISO PMID:18422975
- Bmp2 (bone morphogenetic protein 2): ISO from CTD PMID:30963258
- Kl (klotho): ISO from CTD PMID:17710231
- Ripk3 (receptor-interacting serine-threonine kinase 3): ISO from CTD PMID:21335463
- Il1b (interleukin 1 beta): ISO from CTD PMID:21335463

Further genes annotated to more specific terms (116):
- Abcc6 (ATP-binding cassette, sub-family C member 6)
- Acta2 (actin alpha 2, smooth muscle, aorta)
- Adar (adenosine deaminase, RNA-specific)
- Adnp (activity-dependent neuroprotective protein)
- Ager (advanced glycosylation end product-specific receptor)
- Agt (angiotensinogen)
- Agxt (alanine-glyoxylate aminotransferase)
- Akt1 (Akt serine/threonine kinase 1)
- Ammecr1 (AMMECR nuclear protein 1)
- Atp1a3 (ATPase, Na+/K+ transporting, alpha 3 polypeptide)
- Atp5f1d (ATP synthase F1 subunit delta)
- Atp6v0a4 (ATPase, H+ transporting, lysosomal V0 subunit A4)
- Brd4 (bromodomain containing 4)
- Cacna1a (calcium channel, voltage-dependent, P/Q type, alpha 1A subunit)
- Cacna1d (calcium channel, voltage-dependent, L type, alpha 1D subunit)
- Cd40 (CD40 antigen)
- Cd40lg (CD40 ligand)
- Cenpc1 (centromere protein C1)
- Clcn5 (chloride channel, voltage-sensitive 5)
- Cldn16 (claudin 16)
- Cldn19 (claudin 19)
- Cmpk2 (cytidine/uridine monophosphate kinase 2)
- Csrp3 (cysteine and glycine-rich protein 3)
- Cyp24a1 (cytochrome P450, family 24, subfamily a, polypeptide 1)
- Dll1 (delta like canonical Notch ligand 1)
- Dll4 (delta like canonical Notch ligand 4)
- Dok7 (docking protein 7)
- Duox2 (dual oxidase 2)
- Enpp1 (ectonucleotide pyrophosphatase/phosphodiesterase 1)
- Fam20a (FAM20A, golgi associated secretory pathway pseudokinase)
- Fam20c (FAM20C, golgi associated secretory pathway kinase)
- Farsa (phenylalanyl-tRNA synthetase, alpha subunit)
- Farsb (phenylalanyl-tRNA synthetase, beta subunit)
- Fbn1 (fibrillin 1)
- Gata3 (GATA binding protein 3)
- Gm53191 (predicted gene, 53191)
- Gpx3 (glutathione peroxidase 3)
- Grp (gastrin releasing peptide)
- Gsn (gelsolin)
- Hoga1 (4-hydroxy-2-oxoglutarate aldolase 1)
- Hspd1 (heat shock protein 1 (chaperonin))
- Ifih1 (interferon induced with helicase C domain 1)
- Igf1r (insulin-like growth factor I receptor)
- Il6 (interleukin 6)
- Insr (insulin receptor)
- Isg15 (ISG15 ubiquitin-like modifier)
- Jam2 (junction adhesion molecule 2)
- Jam3 (junction adhesion molecule 3)
- Kcnj1 (potassium inwardly-rectifying channel, subfamily J, member 1)
- Kcnq4 (potassium voltage-gated channel, subfamily Q, member 4)
- Klhl7 (kelch-like 7)
- Kmt2a (lysine (K)-specific methyltransferase 2A)
- Lbr (lamin B receptor)
- Lsm11 (U7 snRNP-specific Sm-like protein LSM11)
- Meis2 (Meis homeobox 2)
- Mir133b (microRNA 133b)
- Mir155 (microRNA 155)
- Mpv17 (MpV17 mitochondrial inner membrane protein)
- Mthfr (methylenetetrahydrofolate reductase)
- Myorg (myogenesis regulating glycosidase (putative))
- Naa60 (N(alpha)-acetyltransferase 60, NatF catalytic subunit)
- Neurog3 (neurogenin 3)
- Nexmif (neurite extension and migration factor)
- Nsd2 (nuclear receptor binding SET domain protein 2)
- Nt5e (5' nucleotidase, ecto)
- Ocln (occludin)
- Ocrl (OCRL, inositol polyphosphate-5-phosphatase)
- Phactr1 (phosphatase and actin regulator 1)
- Phex (phosphate regulating endopeptidase homolog, X-linked)
- Piga (phosphatidylinositol glycan anchor biosynthesis, class A)
- Pik3r1 (phosphoinositide-3-kinase regulatory subunit 1)
- Pkd1 (polycystin 1, transient receptor potential channel interacting)
- Pla2g7 (phospholipase A2, group VII (platelet-activating factor acetylhydrolase, plasma))
- Polg2 (polymerase (DNA directed), gamma 2, accessory subunit)
- Polr3b (polymerase (RNA) III (DNA directed) polypeptide B)
- Pot1a (protection of telomeres 1A)
- Ppfibp1 (PTPRF interacting protein, binding protein 1 (liprin beta 1))
- Ptgs2 (prostaglandin-endoperoxide synthase 2)
- Pth (parathyroid hormone)
- Ptpn1 (protein tyrosine phosphatase, non-receptor type 1)
- Rigi (RNA sensor RIG-I)
- Rnaseh2a (ribonuclease H2, large subunit)
- Rnaseh2b (ribonuclease H2, subunit B)
- Rnaseh2c (ribonuclease H2, subunit C)
- Rrp12 (ribosomal RNA processing 12 homolog)
- Runx2 (runt related transcription factor 2)
- Sall1 (spalt like transcription factor 1)
- Samhd1 (SAM domain and HD domain, 1)
- Slc20a1 (solute carrier family 20, member 1)
- Slc26a1 (solute carrier family 26 (sulfate transporter), member 1)
- Slc29a1 (solute carrier family 29 (nucleoside transporters), member 1)
- Slc34a1 (solute carrier family 34 (sodium phosphate), member 1)
- Slc34a2 (solute carrier family 34 (sodium phosphate), member 2)
- Slc34a3 (solute carrier family 34 (sodium phosphate), member 3)
- Slc3a1 (solute carrier family 3, member 1)
- Slc4a1 (solute carrier family 4 (anion exchanger), member 1)
- Smad6 (SMAD family member 6)
- Smarca4 (SWI/SNF related, matrix associated, actin dependent regulator of chromatin, subfamily a, member 4)
- Snord118 (small nucleolar RNA, C/D box 118)
- Sod1 (superoxide dismutase 1, soluble)
- Sod2 (superoxide dismutase 2, mitochondrial)
- Spink1 (serine peptidase inhibitor, Kazal type 1)
- Spop (speckle-type BTB/POZ protein)
- Stat2 (signal transducer and activator of transcription 2)
- Stn1 (STN1, CST complex subunit)
- Tagln (transgelin)
- Tbce (tubulin-specific chaperone E)
- Tbx20 (T-box 20)
- Tnfrsf11b (tumor necrosis factor receptor superfamily, member 11b (osteoprotegerin))
- Trappc12 (trafficking protein particle complex 12)
- Trex1 (three prime repair exonuclease 1)
- Trmu (tRNA 5-methylaminomethyl-2-thiouridylate methyltransferase)
- Usp18 (ubiquitin specific peptidase 18)
- Vkorc1 (vitamin K epoxide reductase complex, subunit 1)
- Wdr45 (WD repeat domain 45)
- Zbtb20 (zinc finger and BTB domain containing 20)

Disease: calcinosis
A calcium metabolism disease that is the result of the formation of calcium deposits in any soft tissue.
Identifier: DOID:182
Synonyms: calcinoses; Microcalcification; Microcalcifications; Microcalcinoses; Microcalcinosis; pathologically calcified structure
Parent terms: is a calcium metabolism disease
Child terms with annotated genes: CREST syndrome (2); basal ganglia calcification (28); hyperphosphatemic familial tumoral calcinosis (3); hereditary arterial and articular multiple calcification syndrome (15); Greenberg dysplasia (1); pulmonary alveolar microlithiasis (1); nephrocalcinosis (41); diffuse idiopathic skeletal hyperostosis (1); Raine Syndrome (1); Cole Disease (1); Tropical Calcific Pancreatitis (1); Primrose Syndrome (2); Rajab Interstitial Lung Disease with Brain Calcifications (3); Pseudo-TORCH Syndrome (3); Hemorrhagic Destruction of the Brain, Subependymal Calcification, and Cataracts (1); Keutel Syndrome (1); Cerebroretinal Microangiopathy with Calcifications and Cysts (3); Labrune Syndrome (1); Calcification of Aortic Valve (15); Vascular Calcification (29); Neurodevelopmental Disorder with Seizures, Microcephaly, and Brain Abnormalities (1); Medial Coronary Sclerosis of Infancy (1)
